Organism: Mus musculus
Source: Rat Genome Database disease ontology annotations
Evidence codes: EXP inferred from experiment; IAGP association of genotype and phenotype; IEP expression pattern; IGI genetic interaction; IMP mutant phenotype; ISO sequence orthology

Genes annotated directly (166):
- Gda: ISO from CTD PMID:12376462
- Ndn: ISO from CTD PMID:21489049
- Prl: ISO from CTD PMID:16316942
- Tle4: ISO from CTD PMID:12376462
- Rasa1: ISO from CTD PMID:12606953
- Rps14: ISO from CTD PMID:16316942
- Efemp1: ISO from CTD PMID:12376462
- Trps1: ISO from CTD PMID:16316942
- Stat5a: ISO from CTD PMID:12376462
- Apc (APC, WNT signaling pathway regulator): ISO from CTD PMID:9111214
- Id3: ISO from CTD PMID:12376462
- Stmn1: ISO from CTD PMID:12376462
- Ran: ISO from CTD PMID:12376462
- Rpl6: ISO from CTD PMID:12376462
- Padi4: ISO from CTD PMID:12376462
- Cdk4: ISO from CTD PMID:12376462
- Tkt: ISO from CTD PMID:12376462
- Trf: ISO from CTD PMID:16316942
- Ptger1: ISO from CTD PMID:11751431
- Tubb2b: ISO from CTD PMID:12376462
- Anxa1: ISO from CTD PMID:12376462
- Dbi: ISO from CTD PMID:12376462
- Il6st (interleukin 6 signal transducer): ISO from CTD PMID:12606953
- Krt5: ISO from CTD PMID:12376462
- Cds1: ISO from CTD PMID:16316942
- Wap: EXP from CTD PMID:16316942
- Scarb1: ISO from CTD PMID:12376462
- Mdh2: ISO from CTD PMID:12376462
- Ube2i: ISO from CTD PMID:16316942
- Cd40: treatment, IMP PMID:15922965
- Rbp1: ISO from CTD PMID:12376462
- Prdx2 (peroxiredoxin 2): ISO from CTD PMID:16316942
- mt-Co1: ISO from CTD PMID:12376462
- Kdr: IMP PMID:19888452
- Ccr3: IEP PMID:19787232
- Actn4: ISO from CTD PMID:12376462
- Spint2: ISO from CTD PMID:16316942
- Mir205: ISO from CTD PMID:24447120
- Brca1: ISO from CTD PMID:12203372
- Gss: ISO from CTD PMID:12376462
- Eef1a1: ISO from CTD PMID:12376462
- Scd2: ISO from CTD PMID:12376462
- Mir145a: ISO from CTD PMID:24447120
- Rpl3: ISO from CTD PMID:16316942
- Ptn: ISO from CTD PMID:16316942
- Hnrnpa1 (heterogeneous nuclear ribonucleoprotein A1): ISO from CTD PMID:16316942
- Phb1: ISO from CTD PMID:12376462
- Coro1a: ISO from CTD PMID:21489049
- Wnt3: IEP PMID:10918574
- Mgp: ISO from CTD PMID:12376462
- Pgam1: ISO from CTD PMID:16316942
- Sod1: ISO PMID:17157473
- Notch4: IAGP PMID:8030284
- Ins1: EXP from CTD PMID:21558470
- Ntrk3: ameliorates, IMP PMID:20802235
- Pik3r1: ISO from CTD PMID:12606953
- Fn1: ISO from CTD PMID:12376462
- Tpm3: ISO from CTD PMID:12376462
- Slc25a10: ISO from CTD PMID:12376462
- Rasgrf2: ISO from CTD PMID:12606953
- Ezr: ISO from CTD PMID:12376462
- Erbb2: ISO from CTD PMID:38892447
- Kitl: ISO from CTD PMID:16316942
- Snrpd3: ISO from CTD PMID:16316942
- Des: ISO from CTD PMID:12376462
- Esr2: ISO from CTD PMID:15637090
- Sgk1: ISO from CTD PMID:16316942
- Plk2: ISO from CTD PMID:12376462
- Cdc42: ISO from CTD PMID:16316942
- Ephx1 (epoxide hydrolase 1, microsomal): ISO from CTD PMID:12376462
- Alcam: ISO from CTD PMID:16316942
- Sncg: ISO from CTD PMID:16316942
- Srsf2 (serine and arginine-rich splicing factor 2): ISO from CTD PMID:16316942
- Lpl: ISO from CTD PMID:12376462
- Anxa2: ISO from CTD PMID:22248470
- Dusp6: ISO from CTD PMID:16316942
- Ccnh: ISO from CTD PMID:12606953
- Psme1: ISO from CTD PMID:16316942
- S100a6: ISO from CTD PMID:16316942
- Rel: IMP PMID:12897145
- Psma4 (proteasome subunit alpha 4): ISO from CTD PMID:16316942
- Col5a1: ISO from CTD PMID:12376462
- Rcn1: ISO from CTD PMID:16316942
- Atp5if1: ISO from CTD PMID:12376462
- Anxa4: ISO from CTD PMID:16316942
- Mpzl1: ISO from CTD PMID:16316942
- Basp1: ISO from CTD PMID:12376462
- Wnt1: IEP PMID:10918574
- Mir10b: ISO from CTD PMID:24447120
- Fabp4 (fatty acid binding protein 4, adipocyte): ISO from CTD PMID:16316942
- Lgals7: ISO from CTD PMID:16316942
- Tgfa: ISO from CTD PMID:8603490
- S1pr1: ISO from CTD PMID:12376462
- Actg1: ISO from CTD PMID:16316942
- Cdkn1a: onset, IMP PMID:11103935
- Ucp2: ISO from CTD PMID:16316942
- Mrc2 (mannose receptor, C type 2): ISO from CTD PMID:16316942
- Furin: ISO from CTD PMID:12376462
- Ppara: ISO from CTD PMID:11137312
- Slc12a2: ISO from CTD PMID:12376462
- Stat3 (signal transducer and activator of transcription 3): ISO from CTD PMID:16316942
- H3f3b: EXP from CTD PMID:16316942
- Rassf1: ISO from CTD PMID:20008439
- Glycam1: ISO from CTD PMID:16316942
- G0s2: ISO from CTD PMID:16316942
- Krt71: ISO from CTD PMID:16316942
- Wnt6: IEP PMID:18649356
- Gatm: ISO from CTD PMID:16316942
- Ggt1: ISO from CTD PMID:12376462
- Lin7a: ISO from CTD PMID:12376462
- Ywhaz: ISO from CTD PMID:12376462
- Ccnd1: ISO from CTD PMID:12376462
- Vamp8: ISO from CTD PMID:16316942
- Pgr (progesterone receptor): ISO from CTD PMID:15637090
- Egfr (epidermal growth factor receptor): ISO from CTD PMID:8603490
- Capzb: ISO from CTD PMID:16316942
- Pkm: ISO from CTD PMID:16316942
- Insig1: ISO from CTD PMID:12376462
- Selenop: ISO from CTD PMID:12376462
- Adcy5 (adenylate cyclase 5): ISO from CTD PMID:12376462
- Csn2 (casein beta): ISO from CTD PMID:16316942
- Gnai2: ISO from CTD PMID:16316942
- Pdgfa: ISO from CTD PMID:12376462
- Eif5a: ISO from CTD PMID:16316942
- Actb: ISO from CTD PMID:16316942
- Ptbp1: ISO from CTD PMID:12376462
- Hras: ISO from CTD PMID:8185828
- Aqp1: ISO from CTD PMID:12376462
- Nsmf: ISO from CTD PMID:12376462
- Gm20348: ISO from CTD PMID:21489049
- Mir100 (microRNA 100): ISO from CTD PMID:24447120
- Eno1: ISO from CTD PMID:12376462
- Cdh1: ISO from CTD PMID:16316942
- S100a8: ISO from CTD PMID:22248470
- Kng1: ISO from CTD PMID:22248470
- Cnn3: ISO from CTD PMID:12376462
- Gata3: ISO from CTD PMID:16316942
- Mir199a-2 (microRNA 199a-2): ISO from CTD PMID:24447120
- Prlr: ISO from CTD PMID:16316942
- Comt: IEP PMID:6337293; ISO from CTD PMID:18424824
- Thrsp: ISO from CTD PMID:16316942
- Lsr (lipolysis stimulated lipoprotein receptor): ISO from CTD PMID:12376462
- Relb: IEP PMID:12897145
- Epcam: ISO from CTD PMID:16316942
- Rb1: IMP PMID:21364977; ISO from CTD PMID:14522882
- Csn3: ISO from CTD PMID:16316942
- Tmem37: ISO from CTD PMID:21489049
- Xdh: ISO from CTD PMID:12376462
- Mir10a: ISO from CTD PMID:24447120
- Pebp1: ISO from CTD PMID:12376462
- Acsl1: ISO from CTD PMID:16316942
- Areg: ISO PMID:18421211
- Rbp4: ISO from CTD PMID:16316942
- Sox9 (SRY (sex determining region Y)-box 9): ISO from CTD PMID:16316942
- Esr1: ISO from CTD PMID:15637090
- F11r: IMP PMID:21695058
- Id4: ISO from CTD PMID:14633621
- Fut2: disease progression, ISO PMID:78984
- Mmp9: treatment, IEP PMID:23714264
- Fgf2: IMP PMID:22407271
- Hba-a1 (hemoglobin alpha, adult chain 1): ISO from CTD PMID:12376462
- Igf2: ISO PMID:18421211
- Cask (calcium/calmodulin dependent serine protein kinase): ISO from CTD PMID:12376462
- Tsc22d1: ISO from CTD PMID:16316942
- Map2k6: IGI PMID:17016428
- Mif: ISO from CTD PMID:12376462

Further genes annotated to more specific terms (153):
Abcb1a, Abcb1b, Abcg2, Adipoq, Afp, Agt, Agtr1a, Agtr2, Akt1, Akt2, Alox5ap, Antxr1, Apaf1, Apoe, Ar, Arhgap5, Aurka, Bad, Bak1, Bard1, Bax, Bcl2, Bcl2l1, Bgn, Bst2,
Ca9, Cad, Casp1, Casp3, Casp7, Casp8, Casp9, Cav1, Ccna2, Ccnb1, Ccnd3, Ccne1, Ccr5, Cd274, Cd44, Cdc25a, Cdh13, Cdk2, Cdk6, Cdkl2, Cdkn1b, Cdkn2a, Clu, Col18a1, Csf1,
Csnk2a1, Ctnnb1, Ddr1, Dio1, Dnmt3b, Dusp1, Epo, Epor, Erbb3, Erbb4, Fas, Fbxo10, Fgf10, Fgf7, Fgf8, Flt3, Frmpd1, Gh, Gsk3b, Gsn, H19, H2ax, Hif1a, Hmox1, Hnrnpab,
Hp, Id1, Igf1, Il10, Il18bp, Il1rn, Ilk, Itgb3, Kit, Krt7, Lep, Lhcgr, Lnpep, Map2k3, Map2k7, Mapk1, Mapk3, Mir155, Mmp13, Mmp15, Mmp1a, Mmp1b, Mmp2, Mmp3, Mmp7,
Mtor, Muc1, Myc, Ncoa1, Nfe2l2, Nudt1, Oxt, Pak4, Parp1, Pcna, Pcp4, Pin1, Plau, Pten, Ptgs2, Ptk2, Ptprb, Rela, Rnpep, Runx1, Rxra, Setd2, Shc1, Snx9, Socs1,
Socs3, Sod2, Spp1, Stat1, Stat6, Stc2, Tdg, Terc, Tff1, Tgfb1, Tgfbr1, Tgfbr2, Thbs1, Tnf, Tnfrsf10b, Tnfsf10, Trp53, Txnip, Tyms, Vdr, Vegfa, Wnt2, Wnt3a, Wnt5b, Wnt7a,
Wnt7b, Xiap, Xrcc3

Disease: Animal Mammary Neoplasms
Tumors or cancer of the MAMMARY GLAND in animals (MAMMARY GLANDS, ANIMAL).
Identifier: DOID:9000403
Synonyms: animal mammary neoplasm; mammary neoplasm; mammary neoplasms
Parent terms: is a Animal Diseases; is a Breast Neoplasms
Child terms with annotated genes: Experimental Mammary Neoplasms (294)
